# LS513

Organism: Homo sapiens
Source: Enrichr library DepMap WG CRISPR Screens Sanger CellLines 2019
Set type: genes whose CRISPR knockout reduces the fitness of a cancer cell line
Resource: https://depmap.org/

Genes (206):
PRB1, MT1B, DCLRE1B, ORC5, UBE2D2, NASP, SUMO1, KRAS, TRPM7, PCDH11X, ZNF98, ZNF574, MAD2L1BP, DDX51, TVP23C, VMA21, MRPS5, TMEM258, TRMT11, SPRR1B, CCDC38, DPY30, CDK6, NFRKB, CAPZA2,
MDM2, PPM1G, STX4, MED12, ACO2, TMEM167A, RAB28, SUPT4H1, NDUFAF4, H2AZ1, METAP2, IGF1R, USP7, UROD, SAMD4B, CDK12, CEP192, EMC7, SASS6, MCMBP, MCMDC2, MDM4, TOX4, BAP1, KLF5,
TTC7A, PCDHA12, FTSJ3, C19orf53, EXOC1, ASH2L, HSP90B1, WAC, MAPRE1, TAF2, EIF4G1, GABPB1, EEF1AKMT1, MRPL17, HMHB1, NAMPT, NDUFA5, TTC4, MTRF1L, PFN1, PRDM10, HSFY1, EGFR, PSMC5, CIMAP3,
MCTS1, ACACA, KATNB1, SLC7A1, SMG7, ZNF763, WDR48, SLC4A7, ZNF429, VCX2, VMA12, MBTPS1, FCGR1A, TYMS, NXT1, CYCS, YWHAZ, DEFB114, UMPS, RAB10, ZNF141, RMI1, NDUFS2, TRIM48, AHCY,
DDA1, PPP1CA, SLC25A5, MCPH1, YY1, NSMCE3, PPM1D, CDCA5, USP36, DHPS, DET1, ARL4A, WDR46, SDHB, NELFA, ANKRD49, EIF1AY, VCF2, CYB5R4, MMS19, CSTF1, MRPL41, FNTB, MTHFD1, PDCD2,
STXBP3, DEFB4A, CTNNB1, CDX2, UTP23, GJA1, AGR2, FAR2, NCOA6, COIL, TMEM168, VRK1, NSMCE4A, ALG10B, GAR1, SSX1, NOL11, ANKRD36, FNBP4, KDM2A, PSG2, DSTN, LIMS4, TFDP1, ARHGEF35,
DDX42, TCEAL7, KCTD9, CTPS1, CPD, NDUFAB1, ZNF729, CHD1, CENPU, KBTBD2, IMPDH2, NSMCE1, CXXC1, ZNF730, MKI67, YWHAE, ARL8B, VPS35, MICOS10, GTF2H4, COX20, ACIN1, FPGS, GYPE, KRTAP4-4,
RAF1, IGLON5, NUDCD3, PIK3CA, CCDC90B, ZMAT5, HUWE1, EXOC5, CHORDC1, EXOC2, MIS18BP1, VDAC2, MYBL2, TUBB4B, ING3, PPP1R15B, ACTB, CDIN1, PAF1, SCAP, EFR3A, TTF1, COP1, FURIN, TPTE2,
XRCC3, RTEL1, TPTE, EIF3H, ATP5PB, SNAP23
